Familial platelet disorder with associated myeloid malignancy
Homo sapiens, Enrichr library Rare Diseases AutoRIF ARCHS4 Predictions

Set type: genes associated with a disease
Resource: https://amp.pharm.mssm.edu/geneshot/

Genes (200):
ABCC1, ABL1, ACIN1, ACTN1, ACTN4, ACTR2, ADAM33, ADAMTS2, ADGRA2, AFAP1, AHNAK, AKT1, ANAPC2, ANKRD52, ANO6, ANXA6, ARHGEF17, ARHGEF2, ATP2B4, ATP8B2, BLTP2, BMP1, C1R, CALD1, CALR,
CAVIN1, CCDC80, CD248, CDH11, CHD3, CHPF2, CIC, CITED2, CKAP4, CLIC4, CLMP, CNOT12, COL12A1, COL16A1, COL1A1, COL1A2, COL4A2, COL5A1, COL5A2, COL6A1, COL6A2, COL6A3, CREB3L1, CRIM1, CRTAP,
CTDSP2, DAB2, DDR2, ECE1, EFEMP2, EHD2, EMILIN1, ESYT2, EVC, EXT1, FBLN2, FBN1, FKBP10, FLII, FLNA, FN1, FRMD6, FSTL1, GALNT2, GANAB, GAS6, GNAI2, GREM1, H6PD, HDAC7,
HDLBP, HEG1, HNRNPUL1, HTT, IGFBP4, INPPL1, ISY1-RAB43, ITGB1, JCAD, KANK2, KDM5C, KIRREL1, LAMA4, LAMB1, LAMB2, LAMC1, LASP1, LATS2, LMNA, LOXL1, LOXL2, LRP1, LRP10, LTBP2, MAPKAPK2,
MARVELD1, MFGE8, MGAT1, MMP14, MMP2, MOGS, MPRIP, MRC2, MRGPRF, MSN, MXRA8, MYH9, MYL9, MYLK, MYO1C, MYO9B, MYOF, NCOR2, NDST1, NEK7, NIBAN2, NID1, NID2, NOP9, NOTCH2,
NUCB1, P4HB, PACS1, PALM2AKAP2, PARVA, PCDHGB5, PCOLCE, PDGFRB, PDLIM7, PHRF1, PIEZO1, PLXND1, POFUT2, PPP6R1, PRKCSH, PRRC2A, PRRX1, PTK7, PXDN, RAB11FIP5, RCN3, RECK, RIC1, RRBP1, SCARF2,
SDF4, SEC16A, SEC24D, SEC61A1, SELENON, SEPTIN9, SERPINH1, SH3PXD2A, SHC1, SKI, SLC12A4, SLC38A10, SLC39A7, SNX33, SPARC, SSC5D, STAT6, SUPT6H, SURF4, SYDE1, SZRD1, TAGLN, TAOK2, TBC1D2B, TBC1D9B,
TFE3, TGOLN2, THBS1, TIMP2, TLN1, TPM4, TRAM2, TRAPPC10, TRIO, TRIP12, TRRAP, TWIST2, UBR4, UBTF, UPF1, VASN, VCL, VEGFC, WDR1, WDR81, WNT5B, ZC3H7B, ZDHHC5, ZNF469, ZYX
